# PMC8914074-Table1.XLSX-S8-Alternative Splicing Events From Corneal Epithelial Samples And Peripheral Blood Samples Of KTCN Patients VSX1

Organism: Homo sapiens
Source: Enrichr library Rummagene transcription factors
Set type: gene sets mined from supplementary tables of open-access papers
Resource: https://rummagene.com/

Genes (100):
- ACACA (acetyl-CoA carboxylase alpha)
- ADAMTS3 (ADAM metallopeptidase with thrombospondin type 1 motif 3)
- AK3 (adenylate kinase 3)
- ANKFY1 (ankyrin repeat and FYVE domain containing 1)
- ANKHD1 (ankyrin repeat and KH domain containing 1)
- ANKHD1-EIF4EBP3 (ANKHD1-EIF4EBP3 readthrough)
- AP2A1 (adaptor related protein complex 2 subunit alpha 1)
- AP2A2 (adaptor related protein complex 2 subunit alpha 2)
- AP3B1 (adaptor related protein complex 3 subunit beta 1)
- AQP3 (aquaporin 3 (Gill blood group))
- ATP2C2 (ATPase secretory pathway Ca2+ transporting 2)
- ATP5F1D (ATP synthase F1 subunit delta)
- ATR (ATR checkpoint kinase)
- BLMH (bleomycin hydrolase)
- C2CD3 (C2 domain containing 3 centriole elongation regulator)
- CACNA1C (calcium voltage-gated channel subunit alpha1 C)
- CARS1 (cysteinyl-tRNA synthetase 1)
- CDC42EP5 (CDC42 effector protein 5)
- CDK11A (cyclin dependent kinase 11A)
- CDK11B (cyclin dependent kinase 11B)
- CEP128 (centrosomal protein 128)
- CHM (CHM Rab escort protein)
- CIRBP (cold inducible RNA binding protein)
- CLIC6 (CLIC family member 6)
- COL4A1 (collagen type IV alpha 1 chain)
- COL6A5 (collagen type VI alpha 5 chain)
- CORIN (corin, serine peptidase)
- CRTAC1 (cartilage acidic protein 1)
- CRYGN (crystallin gamma N)
- CTC1 (CST telomere replication complex component 1)
- CYP11B1 (cytochrome P450 family 11 subfamily B member 1)
- CYP11B2 (cytochrome P450 family 11 subfamily B member 2)
- DIPK1A (divergent protein kinase domain 1A)
- DST (dystonin)
- ELMOD3 (ELMO domain containing 3)
- EZH1 (enhancer of zeste 1 polycomb repressive complex 2 subunit)
- FAM227A (family with sequence similarity 227 member A)
- FBXL13 (F-box and leucine rich repeat protein 13)
- FGFR3 (fibroblast growth factor receptor 3)
- GLB1 (galactosidase beta 1)
- GLRX3 (glutaredoxin 3)
- GPKOW (G-patch domain and KOW motifs)
- HDGFL2 (HDGF like 2)
- HIRA (histone cell cycle regulator)
- HNRNPM (heterogeneous nuclear ribonucleoprotein M)
- ILF3 (interleukin enhancer binding factor 3)
- KCNA2 (potassium voltage-gated channel subfamily A member 2)
- KCTD10 (potassium channel tetramerization domain containing 10)
- KRT82 (keratin 82)
- LIG1 (DNA ligase 1)
- MDFIC (MyoD family inhibitor domain containing)
- MGAT1 (alpha-1,3-mannosyl-glycoprotein 2-beta-N-acetylglucosaminyltransferase)
- MLH1 (mutL homolog 1)
- MPZL3 (myelin protein zero like 3)
- NAALADL1 (N-acetylated alpha-linked acidic dipeptidase like 1)
- NDUFA11 (NADH:ubiquinone oxidoreductase subunit A11)
- NOMO1 (NODAL modulator 1)
- NOMO2 (NODAL modulator 2)
- NOMO3 (NODAL modulator 3)
- NRDC (nardilysin convertase)
- OAZ1 (ornithine decarboxylase antizyme 1)
- OSBP2 (oxysterol binding protein 2)
- PALM2AKAP2 (PALM2 and AKAP2 fusion)
- PARD3 (par-3 family cell polarity regulator)
- PDXK (pyridoxal kinase)
- PIEZO1 (piezo type mechanosensitive ion channel component 1 (Er blood group))
- PKMYT1 (protein kinase, membrane associated tyrosine/threonine 1)
- POLRMT (RNA polymerase mitochondrial)
- PPP2R5C (protein phosphatase 2 regulatory subunit B'gamma)
- PSMD13 (proteasome 26S subunit, non-ATPase 13)
- QTRT1 (queuine tRNA-ribosyltransferase catalytic subunit 1)
- RAB3GAP1 (RAB3 GTPase activating protein catalytic subunit 1)
- RABGAP1L (RAB GTPase activating protein 1 like)
- RANBP2 (RAN binding protein 2)
- RBL1 (RB transcriptional corepressor like 1)
- RDH5 (retinol dehydrogenase 5)
- RERE (arginine-glutamic acid dipeptide repeats)
- RNF126 (ring finger protein 126)
- SET (SET nuclear proto-oncogene)
- SETSIP (SET like protein)
- SH3YL1 (SH3 and SYLF domain containing 1)
- SLC12A6 (solute carrier family 12 member 6)
- SMU1 (SMU1 DNA replication regulator and spliceosomal factor)
- SYT14 (synaptotagmin 14)
- TCTN3 (tectonic family member 3)
- TFRC (transferrin receptor)
- TLE5 (TLE family member 5, transcriptional modulator)
- TMBIM6 (transmembrane BAX inhibitor motif containing 6)
- TMEM179 (transmembrane protein 179)
- TNXA (tenascin XA (pseudogene))
- TNXB (tenascin XB)
- TOP1MT (DNA topoisomerase I mitochondrial)
- UNC13B (unc-13 homolog B)
- URGCP (upregulator of cell proliferation)
- VPS13B (vacuolar protein sorting 13 homolog B)
- WDR89 (WD repeat domain 89)
- ZDHHC12 (zDHHC palmitoyltransferase 12)
- ZKSCAN1 (zinc finger with KRAB and SCAN domains 1)
- ZKSCAN3 (zinc finger with KRAB and SCAN domains 3)
- ZKSCAN4 (zinc finger with KRAB and SCAN domains 4)

Study: PMC8914074
